SM-AHNMD
Mus musculus, Alliance of Genome Resources disease annotations

Identifier: DOID:4797
Synonyms: systemic mastocytosis with associated clonal haematological non-mast cell lineage disease; systemic mastocytosis with associated clonal, hematologic non-mast-cell lineage disease
Parent terms: is a systemic mastocytosis
Evidence codes: IEA electronic annotation

Associated genes (1):
- Asxl1 (ASXL transcriptional regulator 1): implicated via orthology, IEA based on ASXL1 (Hsa)
